Transcription factor: ZFP82 (ZFP82 zinc finger protein)
Species: Homo sapiens
Database: ChEA3, ARCHS4 co-expression library
Content: the 300 genes whose expression follows the factor's most closely across public RNA-seq samples

Co-expressed genes (300):
U2AF2, ZBTB8B, UPF1, ATXN7L3, ZNF713, ISY1-RAB43, FAM221A, MINK1, ZNF793, GANAB, MOGS, FAM120A, SZRD1, TCF23, NOP9, APH1A, BLTP2, INPPL1, NFE2L1, NUCB1, RAB35, HDGF, AKT1, CHMP4B, NACC1,
RAB1B, ZNF850, TAOK2, PRKCSH, PRPF19, EIF4G1, ZNF891, FLII, RAD23B, ZNF382, CAPNS1, NELFB, CENPB, PRRC2A, LRRC59, PPP6R1, SDF4, MYH9, RNFT2, BAG6, P4HB, PPP1R9B, MGAT4B, TRAF7, HNRNPL,
GNB2, TUBA1A, PBX2, LAMP1, ZBTB8A, HNRNPUL2-BSCL2, ARF3, CCDC122, CA5A, LASP1, RAB5C, HCAR1, CLUH, PCNX3, KIR3DX1, TLN1, PKD1L2, INTS1, OLA1P3, WDR1, HNRNPUL1, SUPT6H, NPFFR1, SH3BP5L, ACIN1,
ZNF665, GRINA, FAM227A, ZDHHC5, KDM5C, SEC61A1, FBRS, ERF, CCDC90B, HDLBP, ATP1A1, MCF2L2, ZBTB7B, CDC42BPB, PCDHA4, PPP5D1P, PTPA, LINC02210, TRIM73, ARHGDIA, PNPLA6, ZDHHC15, SEPTIN9, MRPS17P1, ANAPC2,
EHBP1L1, CATSPERG, RPS6KA4, ZNF738, SLC39A7, SPATA6L, ZNF626, GNB1, CSNK1G2, PLEKHM2, MTA2, ZNF677, CXADR, YKT6, PIEZO1, ZNF716, AP4S1, SLC4A2, ZNF431, TRIM25, ZNF674, ZNF556, ZNF568, WSB1, TMEM266,
DVL1, ZNF829, PLXNB2, SNRNP70, TMEM259, PRKACA, CERS2, ACTN4, CTDNEP1, SMARCD2, ZNF774, DNAJC5, EEF2, MLLT11, CARM1, CIC, SCAF1, FGF13, OR7D2, SMG5, METTL6, CHPF2, PRR19, ACBD7, CANT1,
TSLIG3C, GLB1L3, LRRC49, GALR1, NIBAN2, DNM2, HTN1, KCTD19, INF2, MYO1C, FOXL2NB, SART1, ANXA11, PAAF1, ZNF554, NEURL4, IZUMO2, HIRA, ERGIC1, IRAK1, CYP27C1, ZNF598, SCRIB, MFN2, PLCB3,
ZNF506, NOMO2, GTF2IRD2, CAPN1, ADGRD2, SBF1, UBE2Q2P2, UBTF, NMNAT1, SBNO2, ZNF566, MAP1B, SF1, PICALM, CRYZL1, ZNF99, GLYR1, CCNB3P1, ZNF675, ELF4, SSBP2, PLEKHD1, OGFR, FLNA, CALR,
KIF6, KCNV1, ANKRD52, IGF2R, PKM, LHFPL5, GCN1, TPD52L2, TLE5, RPAIN, ESRRA, ANXA6, ATAT1, LRP10, FZD3, RXRA, ZBTB3, ATP1A4, UBE2Z, BCL9L, FAM168B, PPP1R12C, SEC16A, TFE3, TBC1D9B,
SND1, GPR107, CNOT12, ADAM15, MORN3, F2RL3, MAPKAPK2, RRBP1, TRIM28, AKT1S1, PSMD3, MOGAT3, ZNF8, SANBR, PGAP6, KHNYN, MARK2, MRPL42, PCDHB1, EIF3B, GNAI2, CFAP69, ARHGEF2, RO60, GPR137C,
NUGGC, KIF1C, PKN1, EIF4E, CFAP92, CMTR1, HERC2P5, HERC2P8, HNRNPUL2, MAZ, EIF4H, NXNL2, MSN, TMEM213, KLF16, PSPN, ZC3H7B, PPP3R1, ZNF785, ZNF667, ZNF865, CORO1B, MPV17L, DAZAP1, TRAPPC2,
TMEM63B, DCAF15, PTGR2, ARHGEF11, YBX1, ACADVL, NREP, PCDHA9, CCDC30, DRAXIN, INTU, BCAS4, ZNF273, CPSF7, XKR4, ORC4, TMEM105, PES1, LRRC57, WTIP, GRK2, RPL23AP42, GEMIN6, NANOG, MARCHF6
